Disease: tarsal-carpal coalition syndrome
Species: Homo sapiens
Database: GenCC gene-disease validity submissions
Identifier: MONDO:0008521

Genes (1):
- NOG (noggin): supportive (autosomal dominant, Orphanet) PMID:11545688 PMID:21538686
